Organism: Bos taurus
Source: Gene Ontology annotations
Aspect: molecular function
Evidence codes: IBA biological aspect of ancestor; IEA electronic annotation; ISS sequence or structural similarity

Genes annotated directly (6):
- DHRS9: enables, ISS; IBA; IEA
- AKR1C4: enables, ISS; IEA
- HSD17B8: enables, IEA
- AKR1C3: enables, IEA; ISS
- HSD17B6: enables, IEA; ISS
- HSD17B10: enables, IEA; ISS

GO term: testosterone dehydrogenase (NAD+) activity
Catalysis of the reaction: testosterone + NAD+ = androst-4-ene-3,17-dione + NADH.
Identifier: GO:0047035
Synonyms: testosterone 17-beta-dehydrogenase (NAD+) activity; testosterone 17b-dehydrogenase activity
Parent terms: is a 17-beta-hydroxysteroid dehydrogenase (NAD+) activity
